Set: axonogenesis (GO:0007409)
Species: Danio rerio
Database: FishEnrichr library GO Biological Process 2018
Set type: genes annotated to a Gene Ontology biological process

Genes (51):
agrn, aldoaa, asah1b, cdh2, cdk5, col6a4a, ctnna2, cxcl12b, dagla, efna5b, efnb2a, efnb2b, exosc3, exosc8, gba2, hdc, isl1a, ist1, kif1b, kif22, lhx2b, LOC101882841, map1sa, map1sb, notch1a,
notch1b, optn, plppr4a, ppp1r12a, prdm14, rgs4, robo1, robo2, robo3, rtn4a, rtn4r, sema5a, shha, shtn1, si:dkey-16p21, sim1a, slit2, slitrk5b, smn1, srrm4, ssbp3a, tncb, ulk2, usp33, zfyve26,
zfyve27
